microRNA set: S-adenosylmethionine-dependent methyltransferase activity (GO:0008757)
Species: Homo sapiens
Database: miEAA, GO Annotations indirect mature

microRNAs (271):
hsa-miR-3150b-3p, hsa-miR-5694, hsa-miR-3618, hsa-miR-3910, hsa-miR-125b-5p, hsa-miR-548ab, hsa-miR-6840-3p, hsa-miR-320b, hsa-miR-106b-5p, hsa-miR-196b-5p, hsa-miR-625-5p, hsa-miR-610, hsa-miR-302b-3p, hsa-miR-4537, hsa-miR-6879-5p, hsa-miR-5001-3p, hsa-miR-559, hsa-miR-6499-3p, hsa-miR-302d-3p, hsa-miR-4420, hsa-miR-4665-5p, hsa-miR-6807-5p, hsa-miR-5583-3p, hsa-miR-181b-5p, hsa-miR-1275,
hsa-miR-8062, hsa-miR-20a-5p, hsa-miR-7-5p, hsa-miR-6799-5p, hsa-miR-3612, hsa-miR-4325, hsa-miR-7151-3p, hsa-miR-6512-3p, hsa-miR-6809-5p, hsa-miR-26b-5p, hsa-miR-520d-3p, hsa-miR-615-3p, hsa-miR-208a-5p, hsa-miR-4429, hsa-miR-3926, hsa-miR-6506-5p, hsa-miR-548ad-5p, hsa-miR-186-3p, hsa-miR-656-3p, hsa-miR-548ay-5p, hsa-miR-181b-2-3p, hsa-miR-6748-3p, hsa-miR-4436b-3p, hsa-miR-1224-5p, hsa-let-7d-5p,
hsa-miR-6873-3p, hsa-miR-506-3p, hsa-miR-4786-5p, hsa-miR-6720-5p, hsa-miR-330-3p, hsa-miR-6504-3p, hsa-miR-4438, hsa-miR-6761-5p, hsa-miR-548h-5p, hsa-miR-361-3p, hsa-miR-4680-3p, hsa-miR-329-3p, hsa-miR-24-1-5p, hsa-miR-548b-5p, hsa-miR-4666b, hsa-miR-3689d, hsa-miR-5011-5p, hsa-miR-3190-5p, hsa-miR-4525, hsa-miR-3120-5p, hsa-miR-512-3p, hsa-miR-1185-1-3p, hsa-miR-128-3p, hsa-miR-181b-3p, hsa-miR-4632-5p,
hsa-miR-3925-5p, hsa-miR-548ae-5p, hsa-miR-520a-3p, hsa-miR-92a-3p, hsa-miR-548ak, hsa-miR-3121-3p, hsa-miR-6870-5p, hsa-miR-34c-3p, hsa-miR-6836-3p, hsa-miR-526b-3p, hsa-miR-8485, hsa-miR-449b-3p, hsa-miR-367-3p, hsa-miR-6516-5p, hsa-miR-4329, hsa-miR-520e-3p, hsa-miR-7111-5p, hsa-miR-10b-5p, hsa-miR-9-3p, hsa-miR-548bb-5p, hsa-miR-3973, hsa-miR-548au-5p, hsa-miR-137-3p, hsa-miR-665, hsa-miR-190a-3p,
hsa-miR-7703, hsa-miR-548ba, hsa-miR-4784, hsa-miR-6806-3p, hsa-miR-5589-5p, hsa-miR-4472, hsa-miR-99a-5p, hsa-miR-5010-3p, hsa-miR-6716-5p, hsa-miR-3939, hsa-miR-6756-3p, hsa-miR-8060, hsa-miR-363-3p, hsa-miR-548a-5p, hsa-miR-4653-5p, hsa-miR-6893-5p, hsa-miR-3140-3p, hsa-miR-548as-5p, hsa-miR-93-5p, hsa-miR-4723-5p, hsa-let-7a-5p, hsa-miR-4999-3p, hsa-miR-3161, hsa-miR-320a-3p, hsa-miR-362-3p,
hsa-miR-3120-3p, hsa-miR-519d-3p, hsa-miR-6856-3p, hsa-miR-16-5p, hsa-miR-6825-5p, hsa-miR-4691-3p, hsa-miR-196b-3p, hsa-miR-4433a-3p, hsa-miR-5089-5p, hsa-miR-548d-5p, hsa-miR-3921, hsa-miR-6817-3p, hsa-miR-1277-5p, hsa-let-7b-5p, hsa-miR-3915, hsa-miR-20b-5p, hsa-miR-548ag, hsa-miR-6771-3p, hsa-let-7f-2-3p, hsa-miR-4421, hsa-miR-8076, hsa-miR-6849-3p, hsa-miR-20b-3p, hsa-miR-196a-5p, hsa-miR-548i,
hsa-miR-372-3p, hsa-miR-2115-5p, hsa-miR-4252, hsa-miR-548n, hsa-miR-335-5p, hsa-miR-582-5p, hsa-miR-570-5p, hsa-miR-25-3p, hsa-miR-548j-5p, hsa-miR-548ap-5p, hsa-miR-4519, hsa-miR-1296-3p, hsa-miR-92b-3p, hsa-miR-4427, hsa-miR-4478, hsa-miR-6778-3p, hsa-miR-5698, hsa-miR-3929, hsa-miR-6858-5p, hsa-miR-4447, hsa-miR-377-5p, hsa-miR-149-5p, hsa-miR-4764-5p, hsa-miR-320d, hsa-miR-650,
hsa-miR-150-5p, hsa-miR-148b-3p, hsa-miR-4323, hsa-miR-302e, hsa-miR-100-3p, hsa-miR-4779, hsa-miR-484, hsa-miR-2113, hsa-miR-2276-5p, hsa-miR-940, hsa-miR-302c-3p, hsa-miR-548o-5p, hsa-miR-4695-5p, hsa-miR-937-5p, hsa-miR-208b-5p, hsa-miR-520h, hsa-miR-548w, hsa-miR-3928-5p, hsa-miR-520g-3p, hsa-miR-183-3p, hsa-miR-643, hsa-miR-302a-3p, hsa-miR-1304-5p, hsa-miR-3943, hsa-miR-3978,
hsa-miR-548y, hsa-miR-7977, hsa-miR-6791-3p, hsa-miR-3614-5p, hsa-miR-520c-3p, hsa-miR-548c-5p, hsa-miR-8081, hsa-miR-520b-3p, hsa-miR-1283, hsa-miR-106a-5p, hsa-miR-6889-3p, hsa-miR-4662a-5p, hsa-miR-4689, hsa-miR-32-5p, hsa-miR-4251, hsa-miR-194-3p, hsa-miR-1185-2-3p, hsa-miR-5187-3p, hsa-miR-578, hsa-miR-671-5p, hsa-miR-7856-5p, hsa-miR-619-5p, hsa-miR-3928-3p, hsa-miR-124-3p, hsa-miR-548am-5p,
hsa-miR-548aq-5p, hsa-miR-4709-5p, hsa-miR-3065-5p, hsa-miR-193b-3p, hsa-miR-127-5p, hsa-miR-539-5p, hsa-miR-5699-5p, hsa-miR-627-5p, hsa-miR-3714, hsa-miR-24-2-5p, hsa-miR-3127-3p, hsa-miR-30b-5p, hsa-miR-101-3p, hsa-miR-4731-5p, hsa-miR-6507-3p, hsa-miR-331-3p, hsa-miR-373-3p, hsa-miR-151a-5p, hsa-miR-1246, hsa-miR-216b-5p, hsa-miR-7843-5p, hsa-miR-873-5p, hsa-miR-766-3p, hsa-miR-655-5p, hsa-miR-5010-5p,
hsa-miR-548ai, hsa-miR-6500-3p, hsa-miR-3616-3p, hsa-miR-6735-5p, hsa-miR-5680, hsa-miR-7107-5p, hsa-miR-17-5p, hsa-miR-98-5p, hsa-miR-323b-3p, hsa-miR-548s, hsa-miR-1234-3p, hsa-miR-7110-3p, hsa-miR-320c, hsa-miR-6086, hsa-miR-6829-3p, hsa-miR-5699-3p, hsa-miR-6851-5p, hsa-miR-548ar-5p, hsa-miR-6808-5p, hsa-miR-455-3p, hsa-miR-151b
